Organism: Homo sapiens
Source: ChEA3 tissue library, innate immunity
Content: genes co-expressed with the factor in samples of this tissue

Co-expressed genes (300):
CDH4, CACNG4, GBX2, SALL2, ZNF423, DPYSL5, TSPAN11, BOC, FMN2, ZNF853, IL17RD, ADGRB2, NRCAM, DAB2IP, JAM2, ZIC4, CORO2B, LRRC4B, PLXNA2, SEMA6D, SRGAP3, NFIX, ADGRL2, DCLK2, RAB6B,
SYT11, CRMP1, PCDHGB6, B4GALNT4, B3GAT1, PAM, DAB1, GRIK5, MN1, SOX2, JPH4, LYPD1, ANK2, SV2A, POU3F3, CACNG7, PXDNL, GRIA1, CNTFR, MOXD1, NKAIN1, DDR1, NLGN2, MEX3A, SEMA6A,
SGCE, ITGB4, IGDCC4, BCHE, SLC8A3, SEMA5B, CTXN1, ARHGEF25, EFNB3, CLIP3, CHN1, CPE, SLC22A17, SBK1, PROM1, DCHS1, DLG5, DKK3, WSCD1, DPP10, DPYSL4, LRRC55, FEZ1, NLGN4X, PALM,
GPRC5B, PTPRD, NCAM2, RND2, CDH13, SHROOM3, ST8SIA2, SORBS2, PGAP4, AGAP1, TENM2, SLAIN1, VAT1L, MLLT11, NAP1L3, RGS8, NLGN3, BCL9, EFNB2, GYG2, MCC, PTPRF, STMN3, MEGF10, MAPK10,
TUSC3, APLP1, GPR161, KIF3C, CADM4, ZNF532, GPM6A, SMARCA1, CELSR2, MYH10, RGMA, KIAA1549, PCDHB2, MAGED4, APBA2, DBN1, DZIP1, L1CAM, NDFIP1, PNMA8A, EXTL3, ZIC1, KCNQ2, ZNF521, NRXN2,
APC2, CRB2, ISLR2, PAX3, SYT13, CACNA1C, TUBB2B, GPRASP2, GOLGA2P7, FAM171A1, KIAA1549L, KIF1A, ACSS3, CCDC184, FRRS1L, LRRN3, SDK1, FYN, PNMA2, SEPTIN3, AQP4, GNAO1, TMEM59L, SHC3, TRIM67,
TCAF1, WASF3, CACHD1, MAGED4B, LMX1B, CTNND2, TJP1, NPAS3, NOVA2, MAP6, PLS3, ABI2, MAGI1, GLI3, NMNAT2, ATP1A3, CDH2, DDAH1, DCLK1, RFX4, FABP7, ABCA3, ST8SIA1, MCF2L, CASTOR3P,
PDZRN3, MAPK8IP1, CNN3, ZEB1, TMEM132C, TMEM108, ZNF536, CPLX2, PTPRZ1, SLC35F1, MAPT, LLGL1, ROBO1, SORCS2, FGF11, TENM3, VANGL2, EN2, ATCAY, BRSK1, CNIH2, LRRN1, PSRC1, DENND2A, TUBB2A,
C14orf132, ARK2C, KIF5A, TSPYL4, PIP4K2B, NDRG4, ANTXR1, UBE2QL1, TFAP2B, MDK, BMP7, PJA1, FGFR1, CSPG5, DISP3, DNER, ARHGAP21, ELMOD1, NCAN, RBFOX2, TMEM200C, OLFM1, NYAP1, NFASC, CNTNAP2,
SGCB, MEGF8, NOVA1, SORBS1, CNR1, MORN4, KLHDC8A, GLI2, SMIM10L2A, MID1, TRIM9, KIF26B, SMO, FAM171B, MLC1, SOBP, PCSK1N, ADGRL1, POU3F2, LDB2, AUTS2, SLC10A4, PTPRN2, TSPAN18, GPRASP1,
PCDH7, TTC9, ADGRB3, FGF1, EPB41L4B, DPYSL3, SNAP91, BSN, MAP9, PDZD4, NSG2, KIF5C, DNALI1, KIFAP3, PRR36, B4GAT1, DAG1, PLXNB3, CAP2, COL4A5, SEPTIN5, PPP2R2B, DLG3, PODXL2, AP2B1,
CALB2, ABAT, WNT3, SOX9, SLIT1, SPTBN1, SNCAIP, PIANP, ADCY1, CLSTN3, IFT140, MPP2, BRSK2, NTRK3, CCDC102B, ADCYAP1, FNBP1L, TUB, PARD3, TRO, LMTK3, IRS1, PODXL, OBSL1, CBX1

Transcription factor: ARNT2 (aryl hydrocarbon receptor nuclear translocator 2)
